NFYB (nuclear transcription factor Y subunit beta)
Homo sapiens, ChEA3 tissue library, muscle

Content: genes co-expressed with the factor in samples of this tissue

Co-expressed genes (300):
SCP2, MFF, ING2, MIMS2, SNX3, RIDA, LACTB2, PJVK, RWDD4, DORIP1, SMIM30, GSTA4, DRAM2, VAMP4, SMIM20, WDSUB1, MOCS2, KRCC1, MBD4, COA5, PCNP, EMC2, SYPL1, TMEM42, RAD1,
SMIM19, LMBRD1, CREG1, ZNF204P, BBS4, ISCU, TTC32, AMZ2P1, ETFRF1, RRAGB, RXRG, TRAPPC6A, UMAD1, SAP30L, TMEM50B, PEX12, GABARAPL2, TAFA4, RANBP9, PEX19, GINM1, MMUT, FRAT1, EBAG9, CDADC1,
RSPO3, CCDC121, SLC35A1, NDUFA5, HMGN3, ANGPT1, PRDX3, RHOQ, SYF2, WASL, AMZ2, RAB5B, SYNGR1, RAB4A, UBE2B, KLHDC9, REEP5, VTI1B, PAIP1, TIMMDC1, NCK1, PPCS, CHMP2B, MKKS, MTARC2,
ANKMY2, LYSET, C1D, ACYP1, POLR3GL, WNT2, TSC22D1, PCYOX1, GPN3, CREM, AZI2, TCEAL1, RP11-677M14.5, ATP6V1E2, LYRM9, NT5DC1, SKP1, TMEM14C, SDHD, FAM8A1, SDHAF3, C18ORF21, RDH14, TMEM69, ADRA2B,
PPID, CHRAC1, MLF1, CYP39A1, AL365181.1, DOK4, NKIRAS1, ARL6IP5, AIMP1, ARL14EP, ECHDC1, DNAJC19, DNAAF2, ALDH9A1, METTL23, AMHR2, PDK1, SMPDL3A, KLHL14, MRPL45, ATP5PF, CISD1, TMEM186, COX6C, PABIR1,
RALYL, ZMYND12, PEX3, OARD1, CIAO2A, SLC40A1, ARV1, TMEM126B, FASTKD3, RMDN1, HDHD2, FOXH1, ZFAND6, GDE1, KLHDC2, MTX2, MTERF3, HIBADH, ADGRD1, ZCCHC10, PEX11B, ULK2, MCEE, CTD-2331H12.5, TBKBP1,
UQCC6, AK3, TSG101, DCPH1, B4GAT1, GET1, ZNF415, KGD4, SNRNP27, PCBD1, SMIM10L1, GOLPH3L, ABITRAM, RP9P, ZSCAN26, FUNDC1, CEP20, SCMH1, RPAP3, SMNDC1, HESX1, DIPK1A, CDKN1B, THNSL1, ACOT13,
BMI1, IFTAP, EIF4EBP3, CAMLG, THOC7, MIF4GD, IGBP1, AC004754.3, EPHA8, GTPBP8, TSLIG2, MTRES1, ZCRB1, POLR1D, CYP27A1, SAT2, EIF2D, ANAPC16, BORCS7, FGF9, COQ5, UBE2R2, AKAP7, NDUFAF7, APOO,
IL17RB, EPHB6, CAMTA1, CREBL2, HEBP1, FBXO9, COMMD7, ARTN, NOAZFP, CMAS, FAM162A, HSD11B1L, NDUFC2, ISOC1, WDR53, ASNSD1, NDUFC1, PDGFD, ACOX2, MXI1, TIGD7, SNAPIN, ZNG1B, TMEM14B, RWDD1,
SELENOP, CCDC25, TMEM47, OXSM, MEAF6, CCDC28A, SERPING1, TMEM242, ODAM, ATF1, SUCLA2, ATP23, MOB4, PLGRKT, RWDD3, UBE2A, CTF1, RPS25, MBLAC2, FAXDC2, BRCC3, RNF130, CPE, NDUFAF4, THAP2,
IKZF4, BMP2, LAMTOR3, PIP4P2, TMEM230, CMC4, ZNF271P, RP11-481H12.1, ATP5F1C, SMDT1, LIPT2, ERMARD, BABAM2, LBH, RAB9A, PMPCB, COXFA4, VWDE, FMO4, RWDD2B, TMEM9B, RFXAP, BTF3L4, OXR1, FCF1P2,
HCCS, SCCPDH, CA11, THEM4, MAIP1, MRPS35, SMAP1, RFK, MTHFS, FMO3, PEX2, NUDT12, ATRAID, CTD-2021K4.1, PIGF, HDDC2, UBE2D1, BBS1, CRYL1, PTER, VEGFB, DNPEP, RAB7A, TOMM7, NDUFB4
